Gene list: Nitric Oxide
Species: Homo sapiens
Database: Enrichr library PhenGenI Association 2021
Set type: genes mapped to variants associated with a trait
Resource: https://www.ncbi.nlm.nih.gov/gap/phegeni

Genes (32):
ANK2, ANO3, PRDM12, NOS2, RNU7-51P, ZNF536, RPL36AP40, SLC8A1, TSHZ3, MORF4L1P7, RPL19P15, RAB27A, LINC00426, RAB9BP1, ZPBP2, LOC100505797, ANGPT1, SLC4A4, CACNA2D3, CACNA1C, GSDMB, SMYD3, LYRM9, SNORD3P3, HNRNPA1P57,
PTPRT, DLC1, SMG9, RNA5SP208, NUDT12, PAPPA2, NUFIP1P1
